Organism: Homo sapiens
Source: GeneSigDB
Tissue: Breast
Study organism: Human
Platform: Agilent_Human1A
Source paper: PMID 17150101, TableS1e1

Genes (51):
- ACTA2 (actin alpha 2, smooth muscle)
- AREG (amphiregulin)
- BAX (BCL2 associated X, apoptosis regulator)
- BCL2L1 (BCL2 like 1)
- BTG3 (BTG anti-proliferation factor 3)
- CCDC80 (coiled-coil domain containing 80)
- CCN1 (cellular communication network factor 1)
- CDKN1A (cyclin dependent kinase inhibitor 1A)
- DDX10 (DEAD-box helicase 10)
- DUSP5 (dual specificity phosphatase 5)
- EGR1 (early growth response 1)
- EREG (epiregulin)
- FEZ1 (fasciculation and elongation protein zeta 1)
- FGF2 (fibroblast growth factor 2)
- FN1 (fibronectin 1)
- GASK1B (golgi associated kinase 1B)
- GATA3 (GATA binding protein 3)
- GCLC (glutamate-cysteine ligase catalytic subunit)
- GDF15 (growth differentiation factor 15)
- HMGA1P6 (high mobility group AT-hook 1 pseudogene 6)
- IL13RA2 (interleukin 13 receptor subunit alpha 2)
- IL1A (interleukin 1 alpha)
- INPP5D (inositol polyphosphate-5-phosphatase D)
- INTS13 (integrator complex subunit 13)
- LARP6 (La ribonucleoprotein 6, translational regulator)
- LIMA1 (LIM domain and actin binding 1)
- LRRK1 (leucine rich repeat kinase 1)
- LTBP1 (latent transforming growth factor beta binding protein 1)
- MRPL33 (mitochondrial ribosomal protein L33)
- MT1E (metallothionein 1E)
- MYO6 (myosin VI)
- PFDN2 (prefoldin subunit 2)
- PLK2 (polo like kinase 2)
- PLK3 (polo like kinase 3)
- PTX3 (pentraxin 3)
- RGCC (regulator of cell cycle)
- RPL22L1 (ribosomal protein L22 like 1)
- RPL35A (ribosomal protein L35a)
- RPS19 (ribosomal protein S19)
- RPS23 (ribosomal protein S23)
- RPS27L (ribosomal protein S27 like)
- SAT1 (spermidine/spermine N1-acetyltransferase 1)
- SEC24D (SEC24 homolog D, COPII component)
- SH3BGRL3 (SH3 domain binding glutamate rich protein like 3)
- SRGN (serglycin)
- SRP19 (signal recognition particle 19)
- TM7SF3 (transmembrane 7 superfamily member 3)
- TRIB3 (tribbles pseudokinase 3)
- UGCG (UDP-glucose ceramide glucosyltransferase)
- WIPI1 (WD repeat domain, phosphoinositide interacting 1)
- XBP1 (X-box binding protein 1)

Signature: Breast_Troester06_64genes_sham-ME16C
64 negative significant genes in sham-treated ME16C cells removed AGI_HUM1_OLIGO from probe id column  splitted right column into Description and GeneBank/RefSeq Id
